Organism: Mus musculus
Source: Mouse Genome Informatics, Mammalian Phenotype annotations of single-gene genotypes

Genes whose perturbation gives this phenotype (10):
- Cacna1d (calcium channel, voltage-dependent, L type, alpha 1D subunit): Cacna1d<tm1Jst>/Cacna1d<tm1Jst> PMID:26831068
- Ace (angiotensin I converting enzyme): Ace<tm7Keb>/Ace<tm7Keb> PMID:15331425
- Ryr2 (ryanodine receptor 2, cardiac): Ryr2<tm3.1Amks>/Ryr2<+> PMID:22828895; Ryr2<tm4.1Amks>/Ryr2<+> PMID:22828895; Ryr2<tm2Amks>/Ryr2<+> PMID:22828895
- Pitx2 (paired-like homeodomain transcription factor 2): Pitx2<tm1Jfm>/Pitx2<+> PMID:20457925
- Scn5a (sodium channel, voltage-gated, type V, alpha): Scn5a<tm3(SCN5A*)Rdn>/Scn5a<tm3(SCN5A*)Rdn> PMID:21824921
- Fkbp1b (FK506 binding protein 1b): Fkbp1b<tm1Amks>/Fkbp1b<tm1Amks> PMID:22828895
- Rbm20 (RNA binding motif protein 20): Rbm20<em1Hide>/Rbm20<em1Hide> PMID:33110103; Rbm20<em1Hide>/Rbm20<+> PMID:33110103; Rbm20<em3Hide>/Rbm20<em3Hide> PMID:33110103
- Des (desmin): Des<tm1.1Ccrs>/Des<tm1.1Ccrs> PMID:25394388; Des<tm1.1Ccrs>/Des<+> PMID:25394388
- Nup155 (nucleoporin 155): Nup155<Gt(RRD107)Byg>/Nup155<+> PMID:19070573
- Pln (phospholamban): Pln<tm1Egk>/Pln<tm1Egk> PMID:22828895

Phenotype: atrial fibrillation
asynchronous contraction or quivering of individual cardiac muscle fibers in the atria
Identifier: MP:0008543
Parent terms: is a fibrillation; is a atrial arrhythmia
